Cell type: Tailbud cell, Mesoderm
Species: Mus musculus
Database: CellMarker 2.0
Papers: Hedgehog–FGF signaling axis patterns anterior mesoderm during gastrulation. Proceedings of the National Academy of Sciences of the United States of America 2020 (PMID 32561646)
Tissue: Mesoderm
Condition: normal

Marker genes (3):
- Cdx1 (caudal type homeobox 1): experiment (PMID 32561646)
- T (brachyury, T-box transcription factor T): experiment (PMID 32561646)
- Tbx6 (T-box 6): experiment (PMID 32561646)
